Disease: Becker disease
Species: Xenopus tropicalis
Database: Alliance of Genome Resources disease annotations
Description: A myotonia congenita that is characterized by muscle stiffness and an inability of the muscle to relax after voluntary contraction and that has material basis in homozygous or compound heterozygous mutation in the gene encoding skeletal muscle chloride channel-1 (CLCN1) on chromosome 7q34.
Identifier: DOID:0081335
Synonyms: CONGENITAL MYOTONIA, AUTOSOMAL RECESSIVE FORM; Myotonia Congenita, Autosomal Recessive
Parent terms: is a autosomal recessive disease; is a myotonia congenita
Evidence codes: IEA electronic annotation

Associated genes (1):
- clcn1 (chloride channel, voltage-sensitive 1): implicated via orthology, IEA based on CLCN1 (Hsa)
